Relations of Homo sapiens TGIF1 in curated interaction databases, through Pathway Commons

TGIF1 interacts with A2M (IntAct/BioGRID) [PMID 21900206]; APP (IntAct/BioGRID) [PMID 21832049, 32814053]; AR (BioGRID/HPRD) [PMID 11682623]; AXIN1 (IntAct) [PMID 25873176]; AXIN2 (IntAct) [PMID 25873176]; CCL3 (IntAct) [PMID 33179750]; COMMD3 (BioGRID) [PMID 33961781]; CTBP1 (IntAct/BioGRID/HPRD) [PMID 10995736, 20361981, 25416956, 25910212]; CTBP2 (IntAct/BioGRID/HPRD) [PMID 16189514, 21516116, 25416956, 25910212]; CTNNB1 (IntAct) [PMID 25873176]; EEF1A1 (IntAct/BioGRID/HPRD) [PMID 16169070]; ELAVL1 (BioGRID) [PMID 19322201]; ESR2 (BioGRID) [PMID 29509190]; FMR1 (IntAct) [PMID 32814053]; FOXH1 (BioGRID) [PMID 10199400]; HDAC1 (BioGRID/HPRD) [PMID 10995736, 11226163, 11427533, 11682623]; HMGB1 (HPRD) [PMID 11748221]; HNRNPH1 (BioGRID) [PMID 26760575]; IRF2BP1 (HPRD) [PMID 18511908]; JUN (BioGRID/HPRD) [PMID 11371641]; LGALS8 (IntAct) [PMID 18511908]; LRIF1 (BioGRID/HPRD) [PMID 16169070]; MAPK1 (HPRD) [PMID 11226163]; MAPK3 (HPRD) [PMID 11226163]; MDFI (IntAct/BioGRID) [PMID 21516116, 25416956].
TGIF1 interacts with MED31 (IntAct/BioGRID/HPRD) [PMID 16169070]; MKKS (BioGRID) [PMID 17353931]; MOB3A (BioGRID) [PMID 21516116]; PIK3R1 (IntAct) [PMID 32814053]; PLK1 (IntAct) [PMID 32814053]; PLPP1 (IntAct) [PMID 32814053]; PML (IntAct/BioGRID/HPRD) [PMID 16916642, 18511908]; PNP (IntAct) [PMID 32814053]; RIF1 (IntAct) [PMID 16169070]; SDAD1 (IntAct/BioGRID) [PMID 17353931]; SIN3A (BioGRID/HPRD) [PMID 11416139, 11682623]; SMAD1 (BioGRID) [PMID 10199400]; SMAD2 (BioGRID/HPRD) [PMID 10199400, 11371641, 16916642, 18511908]; SMAD3 (IntAct/BioGRID) [PMID 11306568, 11427533, 32814053]; STK16 (IntAct/BioGRID) [PMID 17353931]; TCF7L2 (IntAct) [PMID 25873176]; TNFSF4 (IntAct) [PMID 33179750]; VPS29 (IntAct) [PMID 32814053]; WWP1 (HPRD) [PMID 18511908]; XCL1 (IntAct) [PMID 33179750].
TGIF1 is in a complex with FOXH1 (CORUM) [PMID 9389648, 10199400]; HDAC1 (CORUM) [PMID 10199400]; SMAD2 (CORUM) [PMID 9389648, 10199400]; SMAD4 (CORUM) [PMID 9389648, 10199400].